GO term: migration in host
Species: Candida albicans SC5314
Database: Gene Ontology annotations
Description: The directional movement of an organism from one place to another within its host organism. The host is defined as the larger of the organisms involved in a symbiotic interaction.
Identifier: GO:0044001
Synonyms: migration within host
Parent terms: is a biological process involved in interaction with host
Child terms with annotated genes: symbiont-mediated migration across host tissue barrier (3)
Aspect: biological process
Evidence codes: IMP mutant phenotype

Genes annotated directly (1):
- PLB1 (Plb1p): acts upstream of or within, IMP PMID:11535799

Further genes annotated to more specific terms (3):
SAP1, SAP2, SAP3
